Disease: galactokinase deficiency
Species: Mus musculus
Database: Alliance of Genome Resources disease annotations
Description: A galactosemia that involves an accumulation of galactose and galactitol secondary to the decreased conversion of galactose to galactose-1-phosphate by galactokinase.
Identifier: DOID:14695
Synonyms: deficiency of galactokinase; GALAC2; galactokinase deficiencies; galactokinase deficiency disease; galactokinase deficiency diseases; galactokinase deficiency with cataracts
Parent terms: is a galactosemia
Evidence codes: IEA electronic annotation

Associated genes (1):
- Galk1 (galactokinase 1): implicated via orthology, IEA based on GALK1 (Hsa)
